Organism: Homo sapiens
Source: Enrichr library BioPlex 2017
Set type: proteins that physically interact with the named protein or belong to its complex
Resource: http://bioplex.hms.harvard.edu/

Genes (17):
- COL1A1 (collagen type I alpha 1 chain)
- DIS3L (DIS3 like exosome 3'-5' exoribonuclease)
- FAM167A (family with sequence similarity 167 member A)
- HBS1L (HBS1 like translational GTPase)
- LIN37 (lin-37 DREAM MuvB core complex component)
- LIN52 (lin-52 DREAM MuvB core complex component)
- LIN54 (lin-54 DREAM MuvB core complex component)
- MOCS3 (molybdenum cofactor synthesis 3)
- MYBL1 (MYB proto-oncogene like 1)
- MYBL2 (MYB proto-oncogene like 2)
- PHF20L1 (PHD finger protein 20 like 1)
- RBBP4 (RB binding protein 4, chromatin remodeling factor)
- RBBP7 (RB binding protein 7, chromatin remodeling factor)
- RGS13 (regulator of G protein signaling 13)
- RPN2 (ribophorin II)
- SLMAP (sarcolemma associated protein)
- TCF19 (transcription factor 19)

Gene set: LIN9
